Organism: Mus musculus
Source: miEAA, GO Annotations indirect mature

microRNAs (3):
- mmu-let-7b-5p
- mmu-miR-34a-5p
- mmu-miR-680

microRNA set: regulation of transepithelial transport (GO:0150111)
